malonic aciduria
Homo sapiens, GenCC gene-disease validity submissions

Identifier: MONDO:0009556

Genes (1):
- MLYCD (malonyl-CoA decarboxylase): definitive (autosomal recessive, ClinGen) PMID:9869665 PMID:10455107; strong (autosomal recessive, Labcorp Genetics (formerly Invitae)) PMID:12955715 PMID:17186413; supportive (autosomal recessive, Orphanet) PMID:24613099; definitive (autosomal recessive, G2P); 1 more
